Kinase: FRK (fyn related Src family tyrosine kinase)
Species: Homo sapiens
Database: KEA3, The Kinase Library library
Content: substrates predicted from peptide-array kinase motifs

Predicted substrates (72):
- AHNAK (AHNAK nucleoprotein)
- ARAP3 (ArfGAP with RhoGAP domain, ankyrin repeat and PH domain 3)
- ARHGDIB (Rho GDP dissociation inhibitor beta)
- ARHGEF1 (Rho guanine nucleotide exchange factor 1)
- ARHGEF15 (Rho guanine nucleotide exchange factor 15)
- ARHGEF2 (Rho/Rac guanine nucleotide exchange factor 2)
- ARHGEF6 (Rac/Cdc42 guanine nucleotide exchange factor 6)
- CAT (catalase)
- CD244 (CD244 molecule)
- CD300LB (CD300 molecule like family member b)
- CHD1 (chromodomain helicase DNA binding protein 1)
- CHD2 (chromodomain helicase DNA binding protein 2)
- CHERP (calcium homeostasis endoplasmic reticulum protein)
- CKS2 (CDC28 protein kinase regulatory subunit 2)
- CYP19A1 (cytochrome P450 family 19 subfamily A member 1)
- DAB1 (DAB adaptor protein 1)
- DAPP1 (dual adaptor of phosphotyrosine and 3-phosphoinositides 1)
- DOK3 (docking protein 3)
- DPH6 (diphthamine biosynthesis 6)
- ELP3 (elongator acetyltransferase complex subunit 3)
- EPB41L5 (erythrocyte membrane protein band 4.1 like 5)
- EPHA7 (EPH receptor A7)
- ERBB3 (erb-b2 receptor tyrosine kinase 3)
- FBXO9 (F-box protein 9)
- FCRL6 (Fc receptor like 6)
- FGD6 (FYVE, RhoGEF and PH domain containing 6)
- FRK (fyn related Src family tyrosine kinase)
- GCSAM (germinal center associated signaling and motility)
- GTF2E1 (general transcription factor IIE subunit 1)
- HNF4A (hepatocyte nuclear factor 4 alpha)
- IFNAR2 (interferon alpha and beta receptor subunit 2)
- IKZF3 (IKAROS family zinc finger 3)
- JAK1 (Janus kinase 1)
- KLC2 (kinesin light chain 2)
- LCK (LCK proto-oncogene, Src family tyrosine kinase)
- LILRB1 (leukocyte immunoglobulin like receptor B1)
- LILRB2 (leukocyte immunoglobulin like receptor B2)
- LILRB3 (leukocyte immunoglobulin like receptor B3)
- LIME1 (Lck interacting transmembrane adaptor 1)
- LSM14B (LSM family member 14B)
- LY6G6F (lymphocyte antigen 6 family member G6F)
- MAGED2 (MAGE family member D2)
- MAGI1 (membrane associated guanylate kinase, WW and PDZ domain containing 1)
- MET (MET proto-oncogene, receptor tyrosine kinase)
- MFAP1 (microfibril associated protein 1)
- PAG1 (phosphoprotein membrane anchor with glycosphingolipid microdomains 1)
- PALMD (palmdelphin)
- PCYOX1 (prenylcysteine oxidase 1)
- PDGFRB (platelet derived growth factor receptor beta)
- PIEZO1 (piezo type mechanosensitive ion channel component 1 (Er blood group))
- PLCG2 (phospholipase C gamma 2)
- PLCL2 (phospholipase C like 2)
- PLXNB1 (plexin B1)
- PTPRH (protein tyrosine phosphatase receptor type H)
- R3HCC1L (R3H domain and coiled-coil containing 1 like)
- RABGAP1L (RAB GTPase activating protein 1 like)
- RBM25 (RNA binding motif protein 25)
- SCARF1 (scavenger receptor class F member 1)
- SEC23B (SEC23 homolog B, COPII component)
- SIT1 (signaling threshold regulating transmembrane adaptor 1)
- SKAP1 (src kinase associated phosphoprotein 1)
- SKAP2 (src kinase associated phosphoprotein 2)
- SMG8 (SMG8 nonsense mediated mRNA decay factor)
- STK4 (serine/threonine kinase 4)
- SYNE2 (spectrin repeat containing nuclear envelope protein 2)
- TEX2 (testis expressed 2)
- UBE2E1 (ubiquitin conjugating enzyme E2 E1)
- UBE2E2 (ubiquitin conjugating enzyme E2 E2)
- UBE2E3 (ubiquitin conjugating enzyme E2 E3)
- VAV1 (vav guanine nucleotide exchange factor 1)
- VAV2 (vav guanine nucleotide exchange factor 2)
- VAV3 (vav guanine nucleotide exchange factor 3)
